Pathway: Labetalol Action Pathway
Species: Homo sapiens
Database: PathWhiz, Enrichment Map gene sets
Identifier: PW000389

Genes (48):
- ABCC8 (ATP binding cassette subfamily C member 8)
- ABCC9 (ATP binding cassette subfamily C member 9)
- ADRA1A (adrenoceptor alpha 1A)
- ADRB1 (adrenoceptor beta 1)
- ALG10B (ALG10 alpha-1,2-glucosyltransferase B)
- ATP1A1 (ATPase Na+/K+ transporting subunit alpha 1)
- ATP1A2 (ATPase Na+/K+ transporting subunit alpha 2)
- ATP1A3 (ATPase Na+/K+ transporting subunit alpha 3)
- ATP1A4 (ATPase Na+/K+ transporting subunit alpha 4)
- ATP1B1 (ATPase Na+/K+ transporting subunit beta 1)
- ATP1B2 (ATPase Na+/K+ transporting subunit beta 2)
- ATP1B3 (ATPase Na+/K+ transporting subunit beta 3)
- ATP1B4 (ATPase Na+/K+ transporting family member beta 4)
- ATP2A2 (ATPase sarcoplasmic/endoplasmic reticulum Ca2+ transporting 2)
- CACNA1C (calcium voltage-gated channel subunit alpha1 C)
- CACNA1G (calcium voltage-gated channel subunit alpha1 G)
- CACNA1H (calcium voltage-gated channel subunit alpha1 H)
- CACNA2D2 (calcium voltage-gated channel auxiliary subunit alpha2delta 2)
- CACNB1 (calcium voltage-gated channel auxiliary subunit beta 1)
- CHRM2 (cholinergic receptor muscarinic 2)
- DLG1 (discs large MAGUK scaffold protein 1)
- FXYD2 (FXYD domain containing ion transport regulator 2)
- HCN4 (hyperpolarization activated cyclic nucleotide gated potassium channel 4)
- KCNA5 (potassium voltage-gated channel subfamily A member 5)
- KCND3 (potassium voltage-gated channel subfamily D member 3)
- KCNE1 (potassium voltage-gated channel subfamily E regulatory subunit 1)
- KCNE2 (potassium voltage-gated channel subfamily E regulatory subunit 2)
- KCNH2 (potassium voltage-gated channel subfamily H member 2)
- KCNIP2 (potassium voltage-gated channel interacting protein 2)
- KCNJ11 (potassium inwardly rectifying channel subfamily J member 11)
- KCNJ2 (potassium inwardly rectifying channel subfamily J member 2)
- KCNJ3 (potassium inwardly rectifying channel subfamily J member 3)
- KCNJ4 (potassium inwardly rectifying channel subfamily J member 4)
- KCNJ5 (potassium inwardly rectifying channel subfamily J member 5)
- KCNJ8 (potassium inwardly rectifying channel subfamily J member 8)
- KCNK1 (potassium two pore domain channel subfamily K member 1)
- KCNQ1 (potassium voltage-gated channel subfamily Q member 1)
- PLN (phospholamban)
- PRKACA (protein kinase cAMP-activated catalytic subunit alpha)
- PRKAR1A (protein kinase cAMP-dependent type I regulatory subunit alpha)
- RYR2 (ryanodine receptor 2)
- SCN5A (sodium voltage-gated channel alpha subunit 5)
- SLC8A1 (solute carrier family 8 member A1)
- SNTA1 (syntrophin alpha 1)
- SNTB1 (syntrophin beta 1)
- SNTB2 (syntrophin beta 2)
- TPM1 (tropomyosin 1)
- TPM2 (tropomyosin 2)
